# pons development

Organism: Mus musculus
Source: Gene Ontology annotations
Aspect: biological process
Evidence codes: IEP expression pattern

The process whose specific outcome is the progression of the pons over time, from its formation to the mature structure. The pons lies above the medulla and next to the cerebellum. The pons conveys information about movement from the cerebral hemisphere to the cerebellum.

Genes annotated directly (1):
- Uqcrq (ubiquinol-cytochrome c reductase, complex III subunit VII): involved in, IEP PMID:16901643

Further genes annotated to more specific terms (15):
Sec24b, Hoxb1, Grin1, Kcne1, Scrib, Bcl2, Slc4a7, Cdk5r2, Ascl1, Cacna1a, Hoxa1, Atf2, Grin3a, Cdk5r1, Phox2a

Identifier: GO:0021548
Parent terms: is a animal gross anatomical part developmental process; part of metencephalon development
Child terms with annotated genes: pons maturation (3); locus ceruleus development (1); superior olivary nucleus development (2); trigeminal motor nucleus development (1); abducens nucleus development (1); cochlear nucleus development (4); vestibular nucleus development (3); facial nucleus development (3)
